Gene set: TG(18:3(6Z,9Z,12Z)/24:1(15Z)/18:3(9Z,12Z,15Z))
Species: Homo sapiens
Database: Harmonizome dataset HMDB Metabolites of Enzymes
Link: http://www.hmdb.ca/metabolites/HMDB53048
Set type: metabolite
Association: protein-metabolite associations by manual literature curation
Measurement: association by literature curation

Genes (34):
- APOA1 (apolipoprotein A1)
- APOA4 (apolipoprotein A4)
- APOA5 (apolipoprotein A5)
- APOB (apolipoprotein B)
- APOC3 (apolipoprotein C3)
- APOE (apolipoprotein E)
- CD36 (CD36 molecule (CD36 blood group))
- CEL (carboxyl ester lipase)
- CES1 (carboxylesterase 1)
- CETP (cholesteryl ester transfer protein)
- CPT1A (carnitine palmitoyltransferase 1A)
- CPT1B (carnitine palmitoyltransferase 1B)
- CPT2 (carnitine palmitoyltransferase 2)
- DGAT1 (diacylglycerol O-acyltransferase 1)
- DGAT2 (diacylglycerol O-acyltransferase 2)
- LIPA (lipase A, lysosomal acid type)
- LIPC (lipase C, hepatic type)
- LIPE (lipase E, hormone sensitive type)
- LIPF (lipase F, gastric type)
- LIPG (lipase G, endothelial type)
- LPL (lipoprotein lipase)
- MGLL (monoglyceride lipase)
- MOGAT1 (monoacylglycerol O-acyltransferase 1)
- MOGAT2 (monoacylglycerol O-acyltransferase 2)
- MOGAT3 (monoacylglycerol O-acyltransferase 3)
- MTTP (microsomal triglyceride transfer protein)
- P4HB (prolyl 4-hydroxylase subunit beta)
- PLB1 (phospholipase B1)
- PNLIP (pancreatic lipase)
- PNLIPRP1 (pancreatic lipase related protein 1)
- PNLIPRP2 (pancreatic lipase related protein 2 (gene/pseudogene))
- PNPLA3 (patatin like domain 3, 1-acylglycerol-3-phosphate O-acyltransferase)
- PNPLA4 (patatin like domain 4, phospholipase and triacylglycerol lipase)
- SLC27A1 (solute carrier family 27 member 1)
